Cyclin N
Caenorhabditis elegans, WormEnrichr library Pfam Domains 2019

Set type: genes whose proteins contain a domain or belong to a family

Genes (9):
cyb-3, cyd-1, cyb-1, cyy-1, cit-1.1, cye-1, cya-1, cit-1.2, cic-1
